Phenotype: abnormal branchial basket morphology
Species: Xenopus tropicalis
Database: Xenbase phenotype annotations
Description: Any unspecified morphological anomaly of the branchial basket, such as, for example, abnormal shape or colour.
Identifier: XPO:0102795
Synonyms: abnormal morphology of branchial basket

Genes whose perturbation gives this phenotype (1):
- zmym2 (zinc finger MYM-type containing 2): morpholino injection PMID:32891193
